MP:0005528 decreased renal glomerular filtration rate
Mus musculus, Enrichr library MGI Mammalian Phenotype 2017

Set type: genes associated with a phenotype

Genes (11):
Crim1, Gata5, Hnf1a, Kcnj1, Lgmn, Ptgs2, Ptpro, REN, Sgk1, Umod, Vegfa
